# abnormal cell migration in neural crest

Organism: Xenopus laevis
Source: Xenbase phenotype annotations

An abnormality of the cell migration in neural crest.

Genes whose perturbation gives this phenotype (23):
- atp4a.L (ATPase H+/K+ transporting subunit alpha L homeolog): morpholino injection PMID:22832275
- bmpr1b.L (bone morphogenetic protein receptor type 1B L homeolog): morpholino injection PMID:26780949
- rad21.L (RAD21 cohesin complex component L homeolog): mRNA injection PMID:33096935
- adam11.S (ADAM metallopeptidase domain 11 S homeolog): morpholino injection PMID:37766964
- htra1.S (htra serine peptidase 1 S homeolog): mRNA injection PMID:38634469
- serpine2.L (serpin peptidase inhibitor, clade E (nexin, plasminogen activator inhibitor type 1), member 2 L homeolog): morpholino injection PMID:38634469
- cdh1.S (cadherin 1, type 1 S homeolog): morpholino injection PMID:26879760
- efhc1.L (EF-hand domain (C-terminal) containing 1 L homeolog): morpholino injection PMID:26783883
- atp4a.S (ATPase H+/K+ transporting subunit alpha S homeolog): morpholino injection PMID:22832275
- adam11.L (ADAM metallopeptidase domain 11 L homeolog): morpholino injection PMID:37766964
- rbm38.S (RNA binding motif protein 38 S homeolog): morpholino injection PMID:22261149
- XB5937757.L (uncharacterized XB5937757 L homeolog): morpholino injection PMID:27002171
- kmt2d.L (lysine methyltransferase 2D L homeolog): morpholino injection PMID:31813957
- fermt2.L (FERM domain containing kindlin 2 L homeolog): mRNA injection PMID:33999995
- rad21.S (RAD21 cohesin complex component S homeolog): mRNA injection PMID:33096935
- serpine2.S (serpin peptidase inhibitor, clade E (nexin, plasminogen activator inhibitor type 1), member 2 S homeolog): morpholino injection PMID:38634469
- rbm38.L (RNA binding motif protein 38 L homeolog): morpholino injection PMID:22261149
- snai2.S (snail family transcriptional repressor 2 S homeolog): mRNA injection PMID:25786414
- asxl3.L (ASXL transcriptional regulator 3 L homeolog): morpholino injection PMID:32132929
- htra1.L (htra serine peptidase 1 L homeolog): mRNA injection PMID:38634469
- cdh1.L (cadherin 1, type 1 L homeolog): morpholino injection PMID:26879760
- bmpr1b.S (bone morphogenetic protein receptor type 1B S homeolog): morpholino injection PMID:26780949
- snai2.L (snail family transcriptional repressor 2 L homeolog): mRNA injection PMID:25786414

Identifier: XPO:0133396
